Organism: Homo sapiens
Source: miEAA, GO Annotations indirect mature

microRNAs (29):
- hsa-miR-526b-5p
- hsa-miR-3191-5p
- hsa-miR-93-5p
- hsa-miR-518c-5p
- hsa-miR-378a-3p
- hsa-miR-506-3p
- hsa-miR-326
- hsa-miR-4711-3p
- hsa-miR-200c-3p
- hsa-miR-4784
- hsa-miR-4689
- hsa-miR-4782-5p
- hsa-miR-6824-3p
- hsa-miR-593-3p
- hsa-miR-4433b-3p
- hsa-miR-1301-3p
- hsa-miR-6858-5p
- hsa-miR-148b-3p
- hsa-miR-3150b-3p
- hsa-miR-133b
- hsa-miR-4764-5p
- hsa-miR-378j
- hsa-miR-6839-5p
- hsa-miR-330-5p
- hsa-miR-6764-3p
- hsa-miR-431-5p
- hsa-miR-1224-5p
- hsa-miR-5706
- hsa-miR-3915

microRNA set: negative regulation of alpha-beta T cell differentiation (GO:0046639)
